axial spondylometaphyseal dysplasia
Mus musculus, Alliance of Genome Resources disease annotations

A spondylometaphyseal dysplasia characterized by postnatal growth failure, metaphyseal changes of truncal-juxtatruncal bones, and retinal abnormalities that has material basis in homozygous or compound heterozygous mutation in the CFAP410 gene on chromosome 21q22.3.

Identifier: DOID:0112299
Synonyms: SMDAX; SMD, axial; spondylometaphyseal dysplasia, axial
Parent terms: is a autosomal recessive disease; is a spondylometaphyseal dysplasia
Evidence codes: IEA electronic annotation

Associated genes (1):
- Cfap410 (cilia and flagella associated protein 410): implicated via orthology, IEA based on CFAP410 (Hsa)
